Organism: Caenorhabditis elegans
Source: Gene Ontology annotations
Aspect: biological process
Evidence codes: IMP mutant phenotype

Genes annotated directly (1):
- add-1 (Adducin-related protein 1;Class II aldolase/adducin N-terminal domain-containing protein): involved in, IMP PMID:22307086

Further genes annotated to more specific terms (7):
ani-1, frg-1, ipla-2, ipla-3, plst-1, syg-1, tag-273

GO term: actin filament bundle organization
A process that results in the assembly, arrangement of constituent parts, or disassembly of an actin filament bundle.
Identifier: GO:0061572
Parent terms: is a actin filament organization
Child terms with annotated genes: actin filament bundle assembly (7)
